GO term: positive regulation of pyruvate decarboxylation to acetyl-CoA
Species: Mus musculus
Database: Gene Ontology annotations
Description: Any process that activates or increases the frequency, rate or extent of the chemical reactions and pathways resulting in the formation of acetyl-CoA from pyruvate. In most organisms, this pathway links glycolysis to the TCA cycle, by a series of three reactions carried out by a multisubunit complex called the 'pyruvate dehydrogenase complex', even though pyruvate dehydrogenase activity describes only one of those reactions.
Identifier: GO:0140176
Parent terms: is a regulation of pyruvate decarboxylation to acetyl-CoA; is a positive regulation of acetyl-CoA biosynthesis
Regulates: positively regulates pyruvate decarboxylation to acetyl-CoA
Aspect: biological process
Evidence codes: IEA electronic annotation; ISO sequence orthology

Genes annotated directly (2):
- Pdp1 (pyruvate dehydrogenase phosphatase catalytic subunit 1): involved in, IEA; ISO
- Pdpr (pyruvate dehydrogenase phosphatase regulatory subunit): involved in, IEA; ISO
